Relations of Homo sapiens ACD in curated interaction databases, through Pathway Commons

ACD interacts with ACTB (IntAct/BioGRID) [PMID 21044950]; ADPRH (IntAct/BioGRID) [PMID 21044950]; AFAP1L2 (IntAct/BioGRID) [PMID 21044950]; AIPL1 (IntAct/BioGRID) [PMID 21044950]; ANKMY2 (IntAct/BioGRID) [PMID 21044950]; ANXA8 (IntAct/BioGRID) [PMID 21044950]; ANXA8L1 (BioGRID) [PMID 21044950]; APOBEC3F (IntAct/BioGRID) [PMID 21044950]; ATF2 (BIND) [PMID 15546613]; BAG3 (IntAct/BioGRID) [PMID 21044950]; BRCA1 (IntAct/BioGRID) [PMID 29656893]; CKB (IntAct/BioGRID) [PMID 21044950]; CTTN (IntAct/BioGRID) [PMID 21044950]; CUL5 (IntAct/BioGRID) [PMID 21145461]; DBN1 (IntAct/BioGRID) [PMID 21044950]; DBNL (IntAct/BioGRID) [PMID 21044950]; DCX (IntAct/BioGRID) [PMID 21044950]; DPYSL3 (IntAct/BioGRID) [PMID 21044950]; E2F4 (BIND) [PMID 11799067, 15525513, 15782160]; EGLN3 (BioGRID) [PMID 26972000]; EIF3G (IntAct/BioGRID) [PMID 21044950]; EIF4B (IntAct/BioGRID) [PMID 21044950]; ENO2 (IntAct/BioGRID) [PMID 21044950]; ENSA (IntAct/BioGRID) [PMID 21044950]; ESR1 (BIND) [PMID 15345050].
ACD interacts with FAM131B (IntAct/BioGRID) [PMID 21044950]; FBXW7 (BioGRID) [PMID 33086033]; FKBP6 (IntAct/BioGRID) [PMID 21044950]; GAPDH (IntAct/BioGRID) [PMID 21044950]; H3-4 (BIND) [PMID 16025112]; H4C1 (BioGRID) [PMID 30804502]; H4C11 (BioGRID) [PMID 30804502]; H4C12 (BioGRID) [PMID 30804502]; H4C13 (BioGRID) [PMID 30804502]; H4C14 (BioGRID) [PMID 30804502]; H4C15 (BioGRID) [PMID 30804502]; H4C16 (BioGRID) [PMID 30804502]; H4C2 (BioGRID) [PMID 30804502]; H4C3 (BioGRID) [PMID 30804502]; H4C4 (BioGRID) [PMID 30804502]; H4C5 (BioGRID) [PMID 30804502]; H4C6 (BioGRID) [PMID 30804502]; H4C8 (BioGRID) [PMID 30804502]; H4C9 (BioGRID) [PMID 30804502]; HNF4A (BIND) [PMID 14988562]; HSP90AB1 (IntAct/BioGRID) [PMID 21044950]; HSPA8 (BioGRID) [PMID 33961781]; IGHG2 (IntAct) [PMID 28514442]; IPO5 (IntAct/BioGRID) [PMID 21044950]; IVL (IntAct/BioGRID) [PMID 21044950].
ACD interacts with JUN (BIND) [PMID 15546613]; KEAP1 (BioGRID) [PMID 33961781]; LASP1 (IntAct/BioGRID) [PMID 21044950]; LDHA (IntAct/BioGRID) [PMID 21044950]; LGALSL (IntAct/BioGRID) [PMID 21044950]; LLGL1 (IntAct/HPRD) [PMID 16169070]; LRRC25 (IntAct/BioGRID) [PMID 21044950]; MDC1 (IntAct/BioGRID) [PMID 29656893]; NCDN (IntAct/BioGRID) [PMID 21044950]; NTAQ1 (BioGRID) [PMID 32296183]; NUDC (IntAct/BioGRID) [PMID 21044950]; NUDCD2 (IntAct/BioGRID) [PMID 21044950]; PAGE2 (IntAct/BioGRID) [PMID 21044950]; PDLIM2 (IntAct/BioGRID) [PMID 21044950]; PEX5 (IntAct/BioGRID) [PMID 21044950]; PFKP (IntAct/BioGRID) [PMID 21044950]; PGM2 (IntAct/BioGRID) [PMID 21044950]; POF1B (IntAct/BioGRID) [PMID 28514442, 33961781]; POLR2A (BIND) [PMID 15899964]; POT1 (IntAct/DIP/BioGRID/HPRD) [PMID 15181449, 15231715, 15383534, 16189514, 16880378, 17632522 and 6 more]; PPP2R5B (BioGRID) [PMID 28514442]; RBKS (IntAct/BioGRID) [PMID 21044950]; RBL2 (BIND) [PMID 15525513]; RECQL4 (IntAct/BioGRID) [PMID 21044950]; RGS3 (IntAct/BioGRID) [PMID 21044950].
ACD interacts with RPS27A (IntAct/DIP) [PMID 22101936]; RPSA (IntAct/BioGRID) [PMID 21044950]; SBDS (IntAct/BioGRID) [PMID 21044950]; SP1 (BIND) [PMID 3040262]; STIP1 (IntAct/BioGRID) [PMID 21044950]; STN1 (IntAct) [PMID 19648609]; STUB1 (IntAct/BioGRID) [PMID 21044950]; SULT1C2 (IntAct/BioGRID) [PMID 21044950]; TAF1 (BIND) [PMID 15899964, 15988478]; TAGLN (IntAct/BioGRID) [PMID 21044950]; TBC1D10A (IntAct/BioGRID) [PMID 21044950]; TBCD (IntAct/BioGRID) [PMID 21044950]; TERF1 (IntAct/DIP/BioGRID/HPRD) [PMID 15231715, 15383534, 16880378, 26186194, 26496610, 28514442 and 1 more]; TERF2 (IntAct/DIP/BioGRID/HPRD) [PMID 15231715, 15383534, 16880378]; TERF2IP (IntAct/DIP/BioGRID/HPRD) [PMID 15316005, 15383534, 16880378, 26496610, 28514442, 33961781]; TERT (IntAct/DIP) [PMID 23103865]; TFAP2A (BIND) [PMID 3040262]; TINF2 (IntAct/DIP/BioGRID/HPRD) [PMID 15181449, 15231715, 15383534, 16880378, 21044950, 25416956 and 7 more]; TOMM34 (IntAct/BioGRID) [PMID 21044950]; TP53BP1 (IntAct/BioGRID) [PMID 29656893]; TRIM15 (IntAct/BioGRID) [PMID 21044950]; TRIM16 (IntAct/BioGRID) [PMID 21044950]; TRIM55 (IntAct/BioGRID) [PMID 31391242]; TRIM63 (IntAct/BioGRID) [PMID 31391242]; TUBB2A (IntAct/BioGRID) [PMID 21044950].
ACD interacts with TUBB4B (IntAct/BioGRID) [PMID 21044950]; UBA52 (IntAct/DIP) [PMID 22101936]; UBB (IntAct/DIP) [PMID 22101936]; UBC (IntAct/DIP) [PMID 22101936]; UPF1 (IntAct/BioGRID) [PMID 21829167]; USP7 (IntAct/BioGRID/HPRD) [PMID 16713569, 28514442]; XPO1 (BioGRID) [PMID 26673895]; XRCC6 (IntAct/BioGRID/HPRD) [PMID 16169070]; YBX1 (BIND) [PMID 15750632]; YWHAE (IntAct/BioGRID) [PMID 21044950]; ZEB1 (BIND) [PMID 15674322]; ZFP36L1 (IntAct/BioGRID) [PMID 21044950]; ZNF790 (IntAct/BioGRID) [PMID 21044950].
ACD is in a complex with POT1 (IntAct/CORUM) [PMID 14681455, 15181449, 15231715, 15316005, 15383534, 20125188 and 4 more]; RAD50 (CORUM) [PMID 15316005]; TERF1 (IntAct/CORUM) [PMID 14681455, 15181449, 15231715, 15316005, 15383534, 20125188 and 4 more]; TERF2 (IntAct/CORUM) [PMID 14681455, 15181449, 15316005, 15383534, 20125188, 21346783 and 3 more]; TERF2IP (IntAct/CORUM) [PMID 14681455, 15181449, 15316005, 15383534, 20125188, 21346783 and 3 more]; TINF2 (IntAct/CORUM) [PMID 14681455, 15181449, 15231715, 15316005, 15383534, 20125188 and 4 more].